Organism: Homo sapiens
Source: GTRD 20.06
Method: at least one ChIP-seq meta-cluster of the factor in the promoter, -1000 to +100 bp from the transcription start site

Bound genes (1471):
UBXN7, PDE4D, SRP72P2, ZNF232-AS1, LRRC40, MYL6, PTGES3L, EFCAB7, ARMC5, IL1RAP, ZNF597, LOC283038, AC004801.5, TAX1BP1-AS1, RHOT1, ALOX12B, TMX2, ZNF425, LINC01091, SCAMP4, NDUFB7, HSD52, MAFG, ENSG00000257985, SLC14A1,
ZNF329, FOSL2, ZNF570, NRXN3, ZNF548, AC010319.3, ENSG00000177337, WDR11-DT, LOC105377329, TOP3B, BCORL1, MBD4, PFKFB3-AS1, OVOS2P, ENSG00000274316, CCDC141, ENSG00000267001, AL355140.1, GJA1, NUF2, PDE11A, ENSG00000250519, TRMT5, USP48, NR0B2,
FCHO2, ITIH4, ZC3H12C, MIR5087, TMEM91, NAE1, PORCN, HSDL2, TRIM4, TMEM116, GTSF1, CLIP1, ZNF223, ADAP2, ENSG00000278050, PRDM1, FMO5, PIK3C2B, AL138831.2, AL138762.1, ANXA2R, TMT1A, CASP9, MFSD6, ZNF224,
DENND2B, FBXL19, GPR85, PPOX, ATP8B1, ZNF470-DT, RNU4-60P, TAP2, PGAM1P5, EXOC5, NFIA-AS1, NSMCE2, TTLL12, SNORD13, SLC30A10, FRMD4A, CERCAM, ENSG00000226822, ISOC1, FBXL20, OTUD7B, LRRIQ3, TK2, EIF5A2, ZSCAN31,
UBAP2, ARPC4, ZFP30, FAM13A, STKLD1, TIPE2, FRMD6, SEC22B, TAC1, LTBP1, PIGL, NLRC5, IFI44L, AGPAT4, ENSG00000230021, PDE1B, LRRC71, ENSG00000267209, XPO6, DAGLB, ANKRD55-AS1, RPS6KA1, ANO8, ZNF35, MBP,
ZNF25-DT, LOC105375635, UBE2D1, NDE1, KLHL7, IFT56, ENSG00000259088, ENSG00000269954, HJURP, ENSG00000275198, LOC105370921, STRN3, TSKU, BTG1, ZBTB35, MAF1, ABHD18, AC078850.2, HMGB2, ZNF414, ALG10, DDX5, ZNF567, ANKRD7, CFAP90,
ENSG00000235636, ENSG00000274691, TTLL7, ENSG00000256825, COQ4, SHKBP1, IDS, OSGIN1, PIK3R1, DOCK7, DMKN, ENSG00000211673, ENC1, ENSG00000217746, GSX1, LSM5, PROSER3, CABP1, GSTCD, RNF217, NBPF1, ENSG00000258086, SNORA50C, STX18-AS1, RPL27,
SMAD2, RNF186-AS1, GIHCG, ITGB3BP, BBC3, ENSG00000268750, ENSG00000235308, STC2, ZNF48, FBXO31, LIG1, BX323046.1, BORCS5, RGMB-AS1, LNCMB2, ENSG00000261348, AL021026.1, DNAJC9-AS1, CCKAR, ENSG00000235910, RPL23AP85, GUK1, RN7SL3, C1orf53, SEMA3A,
GARIN2, TVP23B, DNAJA3, ARHGEF12, ZMPSTE24, JMJD1C, CACTIN-AS1, ANKRD26, ENSG00000273297, POU2F2, TUBA1A, ZNF264, PEX3, ENSG00000120341, PRRG1, NDUFS7, KRTAP5-14P, CBLL1-AS1, ENSG00000256843, NKAIN4, GNG4, GFM2, ITSN1, EWSAT1, PGD,
EPDR1, CHD9, ARHGAP17, ENSG00000183586, AHNAK, WDR11, TSC22D1, TBPL1, ACOT13, HRCT1, U2SURP-AS1, LINC02893, CNPY1, ENSG00000198948, PTGES3L-AARSD1, CARTPT, BCAS2, Y_RNA, AC008738.2, ABR, CYP20A1, TEX9, PKHD1, ENSG00000271938, ODF2L,
TMEM177, INTS5, PWP1, PARP9, SNRNP27, STARD5, GOLM2, LINC00910, NADK2, PRICKLE2, ACTN1, SLC11A2, GTPBP3, ENSG00000268870, ZIC2, SERTAD3-AS1, RNU7-96P, COA8, ADGRV1, RERE, FBXO27, SLC2A11, ENSG00000278040, MIR4799, AP2A1,
PMP22, ENSG00000267265, RIMOC1, FOXJ3, DDX54, SPRYD7, NSUN7, H2AZ2-DT, SPECC1L, TOB2, PRORP, B4GAT1, MIR762HG, COG8, BMS1, NAA60, CTH, GLB1L, NR4A2, KIF23-AS1, DDX41, ADAT3, BX284668.6, ENSG00000280232, ENSG00000233723,
LOC124903931, PITX3, NLGN1, NGDN, PCSK5, TRAF4, FBXL14, FBXO3, AC005614.1, SYNRG, TM2D2, CALM2, EHD1, SLCO2A1, HCG18, ENSG00000264148, GRPEL2, ENSG00000234041, CDC37L1, KIAA1586, HSPA9, ZNF784, APOL2, IFIT1, CHD1L,
EXOSC6, CCDC107, ZNF689, ZNF808, AL360181.4, SHROOM3, IMPDH2, TIPIN, FZD7, ZNF398, ALKBH7, UAP1, MIR9-1HG, ARID2, SHARPIN, NME1-NME2, BCDIN3D-AS1, KRABD3, THOC5, AC008572.1, LRRC17, DMAC2L, SIX2, KDM2A, BMS1P4-AGAP5,
ADK, SCOC, ZFP57, ZNF585B, ZNF155, HNRNPH2, SLC38A6, ENSG00000272081, FAXDC2, ENSG00000266441, LINC02366, PRSS27, TBC1D19, TADA2A, FPGT-TNNI3K, KLHDC8A, STRC, GPR141, NSG2, ARIH1, AC002310.2, WARS2-AS1, BRAP, ENSG00000280138, SLC7A7,
RARB, LINC01730, RPP25L, CRHR1, RABGAP1L, ZNF652-AS1, SMG8, CBLL1, TSPAN9, RTTN, AOC1, TSG101, ENSG00000250622, RPL10, HDAC4-AS1, ZNF391, TDO2, AL391335.1, ENSG00000263212, R3HCC1, CISD2, ENSG00000251131, UBQLN4, AP000350.5, ENSG00000255508,
HNRNPD, TCF4, ABCA7, PTGES3, ENSG00000257839, SEH1L, GATA6-AS1, AC011445.2, ENSG00000141979, APLP1, PDIK1L, TIFA, ENSG00000279401, GSTO1, RN7SL521P, ENSG00000249069, ENAH, DNAJC16, MARVELD2, RPS14, U2SURP, CGRRF1, C12orf42, ZKSCAN8, RFC3,
PARK7, SUPT5H, TVP23C, KLHL27, HMGB3P29, EPHX1, ZNF354B, ENSG00000257155, TRAFD1, SART3, NDUFAF1, SPAG1, ADAT2, ENSG00000235189, ANKRD13C, LINC01586, PKMP3, ADD3, DRG2, MED8, LINC01775, REPIN1, EMC4, ENSG00000204709, ATP10D,
BMPR1B, DDB2, GNB2, RBMS3, KIF1C, AKAP2, SUGCT, ENSG00000180172, SEC13, MRPS31, TMEM170B, LRIG3-DT, RAF1, GAD2, MT-TN, EMG1, LOXL1, UBA2, EIF2S3, ENSG00000250629, EGR3, NSA2, ENSG00000273269, MPV17L2, ENSG00000224856,
ABHD2, LOC100421468, TAF2, NDST1, ENSG00000234844, PIGK, PAFAH1B3, THADA, VAMP1, TP53BP2, UBE4B, OSBPL7, NEMF, ZNF443, UBE2D3, ENSG00000267587, DARS2, GSTA4, KANSL3, MIR9-3HG, SLC16A14, THAP7-AS1, TAF1A-AS1, SIAH1, COQ3,
SIRT4, ZNF579, AP5M1, TMED7-TICAM2, AC016831.1, TMEM198, ZNF566-AS1, AP3B1, C10orf95-AS1, CAB39L, ENSG00000214908, PAFAH2, GATA6, NSUN4, AL022724.2, EIF2D, LOC400622, HMGB3P22, SERTAD3, RPL3, ENSG00000266149, SGK1, RAB30, C1orf159, ENSG00000214999,
ENSG00000271714, HDAC5, IGF2BP3, JOSD1, ADRA1A, AC012508.2, ENSG00000245330, MED21, EMG1-1, ENSG00000274430, ASXL1, KDM6B, S1PR1, B4GAT1-DT, LRRTM3, AC074286.1, CIT, CT62, PTP4A2, PANK1, FKTN-AS1, ENSG00000267140, SRP72, MOB4, FSD2,
ENSG00000257808, CD302, NOSIP, PTRHD1, ZNF345, ENSG00000214796, LOC127814295, NUP155, TTC19, ZFP28, MAN2C1, SPECC1L-ADORA2A, HS1BP3, GLS2, SCN2A, SSH2, RGS5, ZNF540, RNF220, SPRY2, AKTIP, ENSG00000272617, RPL23AP8, CCDC162P, RASAL2,
MLEC, ZNF875, AL160291.1, ETFDH, RAD9B, TLK2, AL596087.3, RN7SL346P, LINC02614, TARS2, TPM1, LMNTD1, CCDC180, ENSG00000267773, DNAJC1, CAMTA1, ENSG00000237317, AL353708.1, ENSG00000219329, MILIP, MARVELD3, TPRG1, GSS, ADAMTS1, DLG2,
RSPH3, BCL9, TRIM39, SCAND3, TADA3, ARID1B, MIR4521, AL513314.1, CLMP, ENSG00000256500, MSL2, PARP12, NCAPG2, ZNF487, EYA4, SNX14, MCCC1, ZNF221, TSC22D2, PAAF1, ECE2, TAF1A, PLD3, ENSG00000276892, CAGE1,
ZNF225, ABI2, CHEK2, PIPOX, COX16, MTF2, ENSG00000258790, ZNF470, MTR, LIN54, LOC105370792, CFAP410, ENSG00000278144, FBXO21, FNBP4, AL645939.4, LINC02608, OSTM1, TPD52L1, SCO2, BIRC3, RPA2, AC073896.4, CCNC, FPGT,
CIMIP6, KLHDC9, C10orf88B, CAPS2, COA4, STK16, LOH12CR2, MT-TC, LINC02987, AL132801.1, WFDC21P, PGAP2, RMP24P1, TATDN3, AKT2, SLC35F3, CPEB4, SNHG25, AC246785.3, SPAG4, ZDHHC6, AC243585.2, TRAPPC2, WASF3, CCNA2,
ERAS, RMDN1, DST, SRP14-DT, SAMD5, ZMYM3, THAP7, METTL23, ENSG00000259522, RGMB, SASH1, PSG5, ZNF576, TGILR, BRD1, PHACTR3, LINC01159, NOXRED1, ENSG00000203321, FADS1, SNX25, PDZRN4, SSBP2, CFAP61, RPSA,
CRYM, OTUD7A, SMG5, ARPC3, ZFP82, DSTYK, ENSG00000259943, ENSG00000238132, FAM117A, PPM1D, TAGAP-AS1, HEMK2, LRRC49, EPHA7, GLA, LINC01508, MCTP2, ZBTB20, ENSG00000276302, AC020910.5, ZNF706, ENSG00000257052, ENSG00000279140, VPS13B-DT, COPS4,
ANKRD40, ENSG00000223398, ZNF501, ARHGAP15, INTS12, SYTL2, HACD1, ING3, ENSG00000281311, CIRBP, RELT, TRAPPC9, TUT1, UQCC1, SNHG20, EXO5, RNU5F-8P, CNKSR3, ZNF383, SLC39A3, ECSIT, TSLIG3B, SRSF4, TRMT13, TMEM167B,
ATP6V0A1, SKP2, B4GALNT1, KRT80, SCG2, ATG12, AC022893.1, SRRM5, SRP14, FGFBP3, SAMD4B, CNIH3, ODAD4, GALNT12, S100A4, ENSG00000224136, MIR1284, ENSG00000236408, SEPTIN9, KIF5B, FGFR1, PTPRD, DCTN1, RPS15AP39, COPS7B,
RDH12, NOXA1, MED26, GBA1, KPNB1-DT, MTND5P11, ENSG00000269014, NBEA, ETS2, SLC27A5, RNU6-554P, SPAG9, KDM1A, RAB30-DT, WDR62, ARHGAP28, ENSG00000270604, NEUROD4, ARPC4-TTLL3, RPL7, AL390294.1, TBX3, GPR6, HBS1L, MED23,
HYKK, PNP, MET, TMX2-CTNND1, AP3S2, ENSG00000218976, PITX1, TLE6, ENSG00000263917, TMEM126B, VWA8-AS1, BAG5, PRMT5, VAX1, CAMK4, ZNF527, ZNF775, AC008738.1, ARB2A, GNAL, MT-TA, POGLUT1, GAB1, LINC01337, RFX5,
RNU11, ARHGAP32, FAM174A-DT, CDC14A, EZH1, BRK1, ENSG00000188365, COPG1, NUBPL, TRMO, STK10, TFAP2A, KPNB1, EIF4E2, MIR8073, CNPY3, RETSAT, AK5, ENSG00000283525, LINC01852, ENSG00000116957, AP001062.2, SOD2, PANX3, GABARAPL1,
CEP85L, INTS6L, ENSG00000249819, FCGR2A, ZNF566, FRA10AC1, MRPS23, ATXN7L1, LCORL, VPS13B, SELENOP, EXD3, MIPOL1, BASP1-AS1, ZNF8-ERVK3-1, BTBD6, JADE2, BMS1P4, HSPA4L, USPL1, THSD4, MBTPS2, SYCE1L, ENSG00000260714, AC092807.3,
AL360012.1, PHLDA1, CLK1, METTL6, MTFR1, KANK1, CLIC4, RESF1, SLC36A4, ZNF587B, ATG4C, RAD52, TOMM40L, NKX2-1, TIMM9, MAP3K7, REPS1, ZFAND1, OASL, STEAP1B-AS1, HSP90AB1, TTC23, STXBP3, NBPF15, ZCCHC4,
ZNF140, INTS14, TRIB1, MIR22HG, DNAJC25, ZNF66, SRSF11, LTA4H, SUCO, CECR2, RN7SL824P, MPLKIP, PCSK1, STOX1, ARMH3, NPAS3, VPS51, TEDC1, TEX38, GOLGA3, RPL7AP60, ZNF25, UBL7-DT, UMPS, HEATR5A-DT,
RNF145, NOL3, PCDHGB2, LAMA4, LRIF1, PPP1R12A, CCT6B, EAF1, KIFC3, KRTDAP, ENSG00000231170, TBXA2R, ZNF688, PRKAG2, VEZT, PRKAB1, TMED7, EEF1D, PORCN-DT, MVB12A, ENSG00000255568, TDP2, ENTREP1, METTL15, TGIF1,
LINC01460, DDR1, VGLL4, MADD, RNU4ATAC, RDH10, SEC23B, ZNF518A, AC142472.1, CABLES1, LMBRD2, ARID1A, RPS13P4, INTS6L-AS1, STING1, CCDC121, CYP4F3, ZNF521, ENSG00000242097, ENSG00000277496, TIGD1, AC091588.2, CRELD1, ENSG00000279453, STX18,
HLTF, SYNGR4, TCHP, SLC36A1, STMND1, PTPA, TESC, COMMD2, TXNDC15, ATP6AP2, AHCYP7, ENSG00000256155, HDAC4, SFRP4, PBX1, WDR36, EXOSC3, ENO2, B9D2, SC5D, SRP54, PDK1, GLRX2, MIR1302-3, AC137630.3,
PUS10, PHB2, MAST3, EML2, GRN, KCNK1, MTOR, OXSR1, NIP7, AC109439.2, AC015878.2, ADGRB1, RITA1, BNIP1, IRF6, PDE4B, POLR3A, AC004083.1, ACLY, RFX5-AS1, RNF38, UBOX5, HEATR5A, ENSG00000230866, HMGA2,
ENDOD1, MAP2K5, DERL1, ENSG00000238287, AC010761.2, KIAA0586, USP30, B3GNT6, IFT122, LINC00896, GNG12-AS1, RNU4-71P, RBM34, ENSG00000240875, METTL3, PIP4K2C, MON1A, LOXL1-AS1, ELMOD3, SCAMP3, PDPN, EZR, AC100836.1, INPP4B, ZNF569,
ENSG00000250264, DHX16, SEMA6A, RBBP5, INO80C, ZNF780A, ZC3HC1, AC093620.1, TMEM79, RAB4A, LOC124901405, TRUB2, SNORA80D, THAP1, ZMYM1, AC138393.3, HTR5A, RNU6-433P, PHIP, USP44, LINC00665, SLC17A7, TRABD, ENSG00000251015, GPN1,
RXYLT1, CFAP206, ECHDC3, VPS13A, ENSG00000215464, MAST4, SYT9, DDIT4, CANX, TTC21A, KAT7, SF3A3, BRF1, ACTB, C19orf12, ENSG00000260233, ENSG00000280371, NDST4, TMEM101, RN7SKP114, MFSD8, LINC00662, NCAM1-AS2, CENPL, HNRNPL,
LINC01569, SYCP2L, DTWD2, CD68, ZNF529, SNX24, AC069148.1, TBL1XR1, PARP2, GOLGA8A, PRDM6, RPL39L, AC244502.3, CDK12, ARSI, NEK9, NRAS, LAMTOR2, ZNF599, DCTPP1, ENSG00000250349, CATSPERD, AC026471.1, ENSG00000215156, MIR575,
AL390254.1, NSMCE4A, PPIG, STK35, ENSG00000163156, AURKAIP1, FASTKD5, TAFA2, Z95114.4, ENSG00000251537, ENSG00000188002, ENSG00000241162, PPP6R1, C17orf75, CHILL1, H3-3B, UBL7, ADNP, ZNF616, ALG10B, DNAJC12, LRRC37A17P, ZNF232, IRGQ, ITGA3,
SNORD104, PCOLCE, ARL5AP3, CHD1, ENSG00000276784, BACH2, HMGCS2, PFKFB3, HS3ST3A1, ENSG00000265316, ENKD1, CHST8, NR2F1, PPP1R16A, AC079313.2, TAB1, AC011389.2, ZNF891, TRIM15, MAPKAPK5-AS1, CADPS, PJVK, ZFP28-DT, TBX18, NUDT15,
ANKRD13C-DT, ENSG00000249112, RANBP3L, NPHS1, TEFM, UACA, FBXW7, TMED1, TDRD10, SAFB2, ENSG00000233825, CHMP4A, LGALS8, AC024909.1, HNRNPU, MLLT3, MAPK4, UGT8, ADD2, NEDD4L, FLJ16779, PDE4C, CD24, SNW1, HMGB1,
RPL37, EPB41L1, ANKRD19P, VWA8, GREM2, MGAT5B, ENPP3, DMAP1, DNAJC25-GNG10, BROX, ACTG1P25, RBMS3-AS3, SCAND3-AS1, ACBD5, IPO4, SLC14A2, MS4A8, KRR1, ENSG00000244573, LOC124901508, PXMP4, CDIPTOSP, MIR4519, NSL1, TGFBR2,
RASGRP3, OMA1, CHPF, MICALL1, MTLN, U62317.3, CCDC192, CCDC134, ZNF10, PRKRA, LINC01010, ETV4, CDIP1, PHGDH, MYO1D, RNU5F-1, PEX13, TMEM132A, UQCC2, PPP2R3C, AC073525.1, LMAN2, LRP3, ZNF225-AS1, GLUD1P3,
TTI2, AC010632.1, FGD6, CDK5RAP1, SCP2, ENSG00000276490, CABP1-DT, GFI1, RCAN1, CDIPT, ZNF181, SLC24A1, ACAD10, TSKU-AS1, DRAM2, ATPAF1, AL121970.1, G2E3, RAP1B, PYROXD1, DDX20, FAM76A, ZSWIM7, DISP1, MED18,
ZNRD2, TXNRD2, MIR4674, AC007375.3, BSDC1, LYRM7, MTCO3P12, CHRM3, AP005432.1, DUSP26, POLB, TMCO1, SH3RF2, USP53, LRIG3, SLC16A10, MAPKAPK5, FAM174A, LONP1, GPX8, SMG6, PHF12, ST8SIA1, NCAM1, YIPF5,
ENSG00000259380, LYPD5, SLC25A44, BHLHE40-AS1, SLC43A1, ENSG00000230658, VTI1A, VKORC1, ATF7IP, VPS25, ANXA2, UBE2T, ENSG00000272677, LINC01322, AP005329.3, MRPL21, GAS7, SREBF1, CMTR1, DHRS9, ENSG00000227198, HTR3A, TMBIM4, ESM1, SMARCD2,
RCAN2, TRMT1, TVP23C-CDRT4, C19orf47, LINC02709, ZNF385A, OGFRL1, PTPN9, HSPB6, ZNF544, CDK5, NME1, ENSG00000215158, GPATCH3, SNRPD1, TIMM22, LINC01145, DAB1, ENSG00000221930, CCNT1, ABHD12, NEAT1, PKD2, AP001363.2, C9orf40,
CLASP1, AL158825.2, USP32, LGALS8-AS1, DOCK7-DT, ALG3, YIF1A, VPS29, CPNE8, TRDMT1, PRNT, HEXIM1, NAA16, SLC4A2, PSMD3, ENSG00000263963, ARHGEF2, ERBB3, LIPA, USP1, TUBG2, SEC14L1, ZNF8, IGFLR1, INCA1,
GSTK1, LINC01359, ZSCAN26, CACTIN, QRFPR, STUM, CXCL8, ZNF416, ENSG00000225975, ENSG00000282501, ENSG00000280104, MAP1LC3B, JPX, DHRS13, EIF2B3, MRPL44, EFL1, LONRF3, CEP350, PKN3, PLCXD2, DOC2A, ENSG00000266960, CREM, EPB41L4A,
THAP10, C12orf76, RUFY3, SYNE1, DNAJB12, TINF2, AC073878.2, ENSG00000213026, ENSG00000228044, AC013565.3, TM7SF3, MT-TY, ZNF283, ENSG00000225760, RPS15AP6, CACNA1A, ENSG00000269749, SASS6, AC092071.1, UBA52, SMARCC2, MIR361, FAM174B, ENSG00000258285, C9orf72,
GFRA3, BRD4, CRAT, IMPDH1, MIR4510, U4, MYL12A, JMJD6, ENSG00000250634, KIF23, FAM24B, GORASP1, ENSG00000232743, PCK1, ENSG00000279473, IMMP2L, COQ8B, LGALS1, AC106791.2, SPOCD1, BCAN-AS2, TBX6, HSD17B4, BRWD1, UBE2L6,
TRIM14, ALDH4A1, PRELID3BP5, PRPF19, ZNF121, IGHMBP2, MRPL24, CACNA1E, AC012313.9, MTUS1, ZNF790, CH25H, RAI14, PSMA6, NKAPP1, NOTCH1, RCOR3, LMBR1, MIR1976, YWHAQ, PPP1R42

Factor: ZNF549 (zinc finger protein 549)
